Organism: Homo sapiens
Source: Harmonizome dataset GO Biological Process Annotations 2023
Set type: biological process
Association: gene-biological process associations from curated gene annotations
Measurement: association by literature curation

Genes (78):
ALDH1A3, APELA, ATF4, BMPR1A, CDC40, COBL, COL18A1, COL27A1, COL2A1, CXCL8, ERCC3, ESRRB, FGF8, FGFR2, FLT3LG, FOXE1, GATA3, GDNF, GLI2, GLI3, HAND1, HEY1, HEY2, HOXB7, HOXD4,
IFT122, IGF2, IL3, KDR, KIT, KITLG, KMT2A, MFSD2A, NDRG4, NES, NEUROD1, NKX2-5, NKX2-6, PBX1, PBX2P1, PBX3, PBX4, PCSK5, PDGFA, PDGFB, PKD1, PKD2, PKDCC, POLR2D, PPIL1,
RARB, RARRES2, RBPJ, RNF112, RPL10, SALL1, SH2B3, SOX17, SOX18, STIL, STRA6, TAL1, TBC1D23, TBX2, TBX4, TEAD1, TEAD2, TEAD3, TEAD4, TFEB, TGFB1, TGFB2, TGFBR2, THPO, TNF,
UTP25, WNT7B, ZFPM1

Gene list: embryonic organ development
Development, taking place during the embryonic phase, of a tissue or tissues that work together to perform a specific function or functions. Development pertains to the process whose specific outcome is the progression of a structure over time, from its formation to the mature structure. Organs are commonly observed as visibly distinct structures, but may also exist as loosely associated clusters of cells that work together to perform a specific function or functions. (Gene Ontology, GO_0048568)
Link: http://amigo.geneontology.org/amigo/term/GO_0048568
